Set: GOBP_ORGANOPHOSPHATE_ESTER_TRANSPORT
Species: Homo sapiens
Database: MSigDB 2026.2.Hs, GO biological process
Description: organophosphate ester transport
Exact source: GO:0015748

Members (184):
SLC35D4, ANKH, PITPNM2, SLC33A1, SLC35B3, ABCD1, CPTP, CERT1, PRELID3B, ATP10B, CLPTM1L, ATP8B1, PRAP1, SLC25A53, ATP11A, SLC46A2, SLC25A43, SLC25A19, TMEM63B, SLC17A9, EPG5, APOC2, CD47, SLC25A4, SLC25A5,
CDC50B, SERINC5, FASLG, ADCY10, ABCC5, SLC35A1, OSBPL9, APOA1, PLSCR2, ANO3, SLC25A36, SLC35H1, CETP, RPL36, SLC25A16, NME4, ATP11C, ABCC1, SLC25A24, SLC37A4, OSBPL10, LDLR, SLC44A4, ATP8A2, LRRC8E,
SLC25A17, PRELID2, ABCA1, ANO4, OSBPL6, ABCB4, PITPNC1, CALHM1, ABCA7, SCARB1, SLC35B1, APOC3, P2RX7, APOA2, APOE, OSBPL2, SCP2, MTTP, CDC50A, ABCB1, ATG9B, XRCC4, ABCA12, ATP11B, VAPA,
SLC35A5, VAT1, GLTPD2, PITPNM3, OSBPL8, ABCG1, SLC35B4, SHOC2, PLSCR3, VAPB, ABCA3, SLC19A1, PITPNM1, SLC35B2, SLC35G3, SLC25A35, SLC35A2, PANX1, STARD7, LRRC8B, ATG9A, SLC35E3, SCARB2, PITPNB, XKR9,
SLC66A2, TRIAP1, LRRC8C, SLC37A1, SLC35D3, ANO9, BLTP1, CALHM2, OSBPL5, MFSD2A, SLC25A52, CR1, ABCA4, SERINC2, APOA4, SLC25A31, SLC25A25, SLC25A41, SLC35C1, SLC25A23, SERINC3, ESYT1, ANO7, ABCC11, VDAC2,
SLC35A3, VPS13A, APOA5, PITPNA, SLC25A42, SPNS1, NPC2, PLEKHA8, ATP8B4, ATP8B3, LRRC8A, CALHM3, ABCC4, PLA2G10, SLC35A4, ATP8A1, ATP10A, SLC25A33, PLSCR4, TIPE3, ANO6, ATP9B, VMP1, VPS13C, APOC1,
PRELID1, PLEKHA8P1, PLTP, XKR7, SLC35D2, SLC25A6, OSBPL11, PCTP, TRPC5, SLC25A32, SLC35D1, ANO5, STXBP1, OSBP, CALHM6, XKR8, PLSCR1, XKR4, PLSCR5, ATP10D, SLC17A3, XKR6, ATP9A, SLC25A47, TMEM41B,
ATP8B2, PRELID3A, VPS13D, ABCC6, SLC25A51, DBI, SYT1, GLTP, SLC37A2
